# PMC9461288-13287 2022 3160 MOESM2 ESM.xls-up HE Vs DE-Unnamed 14

Organism: Homo sapiens
Source: Enrichr library Rummagene signatures
Set type: gene sets mined from supplementary tables of open-access papers
Resource: https://rummagene.com/

Labelled up (373):
SETD2, GLT1D1, CLIP1, THNSL2, AFF4, POLI, ZBTB46, MGAT5, GREB1L, CRPPA, SAMD4A, PICALM, RASGRP1, SDF4, DNAI4, NPEPPS, ZCCHC7, FUT8, PKN2, PLEKHA2, RARS1, SLC9D1, SETD3, CRKL, ERCC6L2,
TMEM135, YAP1, EMILIN2, SLC8A1, DNAJC6, CORO1C, MED12L, NRXN3, CSRNP2, TBC1D14, PIK3C3, NF1, TLK1, FAM169A, KANK1, ASH1L, TXNRD3, PDZRN3, KHDRBS3, GLCCI1, MPZL1, MCTP2, PALLD, FAM228B, MID2,
ZFAND3, GRIP1, MYH9, CLASP1, ATP1A1, PRKRIP1, NHSL1, LIFR, RHBDD1, PDPK1, SDC4, RUNX2, B4GALT6, NRIP1, ELMOD3, CSGALNACT1, ATP5F1C, SIPA1L2, TLK2, SEC31A, FNDC3A, MARK4, KLHL8, VPS35, ZNF670,
ESCO1, GRB10, TRPM7, RBM39, FMN2, MID1, ILKAP, KLHL2, LYPD6, CCDC9, FLNB, PRSS12, SETBP1, ZFPM2, THSD1, PAPSS1, PTTG1IP, SMN2, KDM7A, BANP, KLHL24, GAB4, TPK1, USP25, UEVLD,
ZNF148, IQGAP1, SNX25, TNS3, DGKD, MTMR3, SEC24A, FAM120A, SEMA3C, FNDC3B, PRRG1, PPP1R13B, ACOX1, BBX, FN1, AMOTL1, SFMBT2, UTRN, PLEKHM1, NALF1, FAM114A2, CWF19L2, TEP1, TNFRSF21, SDHAF2,
XRN1, NBAS, HADHB, TEAD1, AP4E1, MSANTD3-TMEFF1, FER, PRKD1, ADD3, ARHGEF12, RAB11FIP1, ST3GAL5, TRIO, AGAP1, NADK2, RILPL1, TMTC2, EPB41L4A, HERC1, MVB12B, RERE, BRWD1, CBFA2T2, PHKG1, BMPR2,
MRTFA, FLVCR2, ACTN4, ITPRID2, VWA5A, RAPGEF5, ACVR1B, PLPP3, CDYL2, RHOBTB3, RPRD1B, ESYT2, GLE1, SDK1, RSRC1, DNAH14, SANBR, GALK2, N4BP2L2, PSEN1, WASHC2A, RBMS3, DHTKD1, TENM3, RAB3IP,
CYP24A1, DOP1B, CCDC134, WSB1, PRTG, CFLAR, MAP3K1, ASXL1, PIAS1, COP1, EXT1, DLG1, ENC1, GAB2, DAP3, RNF19B, MED13L, RASGEF1B, TGFB1, CAP2, FCHO2, SLC20A2, GSK3B, EPAS1, FBN2,
DENND1A, BIRC6, GPRC5A, RAB31, TIMMDC1, TUT7, SMG1, CLDN10, PLEC, UBXN7, KRT6A, GOSR1, APBB2, FARP1, PTGR1, PHKB, ZNF521, FGFR2, SLC15A4, THBS1, RELL1, GLIS3, KRT6C, CHD7, WWC2,
TACC1, AHNAK, CEP128, CDYL, PTK2, FBXW4, POM121B, LPGAT1, KRT7, FGFR1, POMT1, SUSD1, KRT5, SSH2, GRHL1, ASAP1, KRT8, HOOK3, RASA1, FNTA, PDPK2P, SEPTIN9, GFPT1, NAB1, UBE2G1,
KDM1A, EPB41L5, ATP2B4, KRT19, ELMO1, ADGRL2, TLE4, PUM1, CGNL1, CRIM1, QTMAN, BCAR3, HECW2, MYOF, DISC1, ETFA, ARHGAP29, AXIN1, MTSS1, BCKDHB, ARFGEF2, KITLG, ATE1, OAT, RXRA,
P4HB, PELI2, SH3KBP1, ITGAV, RSPO3, AGO4, PIK3C2A, CHD1L, VAPB, TEX2, PHLDB2, CASK, MDM2, KRT6B, RYK, TBC1D1, CTBP1, GRHL2, RREB1, PDE10A, LPAR1, KIF16B, COCH, FOXJ3, HP1BP3,
SLC7A6, SENP6, VAV2, ZMYND11, SNX13, TRIP12, REV3L, WASHC2C, BMPER, SGMS1, ARHGAP32, DST, POM121, TMEFF1, TOLLIP, SNX1, SOX5, MYLK, AKT3, KLHL20, CDH1, WDR20, ATXN7, MAGI3, HABP4,
KDM4B, SLC38A1, LTBP1, EPSTI1, SLK, SLC35D2, CSF2RA, MANBA, TMED2, SMYD3, FREM2, FBXW8, RABGAP1, ZFX, CREB3L2, LRCH1, SPECC1L, TBCEL, PARD3, TIAM1, NRF1, LAMB1, TNFRSF11A, AAGAB, ABR,
POM121C, PTPN12, DTNBP1, MAP2K4, ZC3H12C, ELF1, GRAMD4, SPECC1, TBC1D12, ZZEF1, EXOC6B, TAOK3, PTN, CDK19, LPIN1, RNF217, NUDT4, LZIC, ARHGAP10, HERPUD2, HAS2, SLC7A2, SMN1

Study: PMC9461288
